Gene set: endoderm absent WBPhenotype:0000472
Species: Caenorhabditis elegans
Database: WormEnrichr library Phenotypes WormBase 2018
Set type: genes associated with a phenotype

Genes (19):
- plp-1 (Transcriptional activator plp-1)
- xpo-1 (Exportin-1 C-terminal domain-containing protein;Importin N-terminal domain-containing protein)
- pie-1 (Pharynx and intestine in excess protein 1)
- lit-1 (Serine/threonine kinase NLK)
- mom-4 (Mitogen-activated protein kinase kinase kinase mom-4)
- ZK742.6 (uncharacterized protein)
- pop-1 (Protein pop-1)
- sys-1 (Beta-catenin homolog sys-1)
- ZK742.3 (NADH:flavin oxidoreductase/NADH oxidase N-terminal domain-containing protein)
- apr-1 (Adenomatous polyposis coli protein;Adenomatous polyposis coli protein-related protein 1)
- ZK742.4 (NADH:flavin oxidoreductase/NADH oxidase N-terminal domain-containing protein)
- gsk-3 (Glycogen synthase kinase-3)
- skn-1 (BZIP domain-containing protein;Protein skinhead-1)
- mom-1 (Protein-serine O-palmitoleoyltransferase porcupine)
- wrm-1 (Armadillo repeat-containing protein wrm-1)
- mom-2 (Protein mom-2)
- kin-19 (Casein kinase I isoform alpha)
- unc-22 (Twitchin;non-specific serine/threonine protein kinase)
- mom-5 (Protein mom-5)
